GO term: arginine:ornithine antiporter activity
Species: Pseudomonas aeruginosa PAO1
Database: Gene Ontology annotations
Description: Catalysis of the reaction: arginine(out) + ornithine(in) = arginine(in) + ornithine(out).
Identifier: GO:0043858
Synonyms: arginine-ornithine antiporter activity; arginine/ornithine antiporter activity
Parent terms: is a amino acid transmembrane transporter activity; is a antiporter activity; is a carboxylic acid transmembrane transporter activity
Aspect: molecular function
Evidence codes: EXP inferred from experiment; IBA biological aspect of ancestor; IEA electronic annotation; IMP mutant phenotype

Genes annotated directly (2):
- arcD (arginine/ornithine antiporter): enables, IMP PMID:1311296; EXP PMID:2158926; EXP PMID:8449902; IEA; 1 more
- PA1194 (amino acid permease): enables, IBA
